SHOX2 (SHOX homeobox 2)
Homo sapiens, ChEA3 tissue library, retina

Content: genes co-expressed with the factor in samples of this tissue

Co-expressed genes (299):
NKX3-2, TRAM2, RUNX2, MMP2, LPCAT2, NR2F1, PSMD4P1, UCN2, MYOF, PRSS23, ARTN, DYSF, CDC42EP3, SH3RF1, ITGA5, DCBLD1, ITGB1, CCBE1, SPOCK1, AFAP1, IFNWP19, SYNC, CBR3, ASAP2, CAPN2,
AXL, SPAG1, ANTXR2, VEGFC, FOXS1, CALHM2, ZNF703, VCL, ALCAM, CMKLR2, FLOT1, NRP1, ATP8B1, LRP12, GJD3, HTATSF1P2, SRF, PRR16, SIX1, ERLIN1, CCDC190, HTR1D, RP11-100G15.7, TPM4, BAG3,
ADAM12, ALG1L6P, HEXIM1, CGB8, MSRB3, GLIS1, DLG1, TAGLN2, SFRP1, GLIPR1, ALX1, EDEM1, PDLIM7, INHBA, FAM114A1, FOXA1, ADRA1B, IFNA1, STK17B, SEMA6B, UGDH, RARG, PCDHGA11, TGFB1I1, NR2F2,
RAB10, KCNIP3, ACTR2, KCNK2, CFAP45, C12orf75, PCED1B, NEXN, PLK2, ACTN4, EMP3, PLPP4, HSF2BP, CSPG4, TLR4, ANXA2, FRMD6, ADAMTS12, CUL4B, NMU, KRT81, VPS26A, FOXD1, CFL1, SH3BP4,
ADAMTSL1, PDCD1LG2, SPEG, CAV1, TWIST1, TLN1, SEC24D, CITED2, NGF, CLCF1, CSF1, ENTPD7, STC2, DOK1, TMEM255B, WNT5B, FAM86DP, RHBDF1, NMT2, FHOD1, STEAP3, MEGF6, TMOD3, PLCB3, PCNPP3,
LOC440461, GAS6, RGS4, S100A16, ANO10, ARL4C, RHOA, STK17A, STBD1, GDF6, RP11-1070B7.2, VCAN, TRIM8, ULBP2, LMO7, LMNA, SLC26A4, CCN1, CKLF-CMTM1, CORO1C, PAWR, AMIGO2, FAM20C, PAPSS2, CCDC9B,
MTMR11, FOXC2, RP11-550F7.1, FHL3, FN1, ELK3, MLPH, IFNE, FHL2, SUSD5, EHD2, CBFB, TNFRSF11A, SYNJ2, BMAL2, ARHGAP18, KLF2, LRRC8E, REEP3, TRIM62, KLHL5, SLC29A1, TP53, ATP8B2, TICAM2,
CTXN1, CHRDL1, CGB7, GCNT1, RPS6KA2, TPM1, RSU1, BAX, TAX1BP3, AC234582.2, NIBAN2, PHLDA2, NKX2-5, ACTB, GOLGA8G, MAP7D3, FOSL1, NAV1, RIN1, TM4SF1, STAT6, ANKRD1, TRIOBP, MEMO1P1, FAP,
FLNA, WWC3, S100A3, COL13A1, CTTN, SMCO2, ARPC5, RP11-5A19.5, GALNT16, LUZP1, SLC20A1, CCR7, VAMP5, PLAC1, CLIC4, LIMS1, MAP3K3, TOR4A, CATSPERQ, HACD2, PDLIM1P4, LGALS1, ARPC2, GOLGA8H, RP11-989E6.13,
POGLUT3, TFDP1, MAMSTR, KCTD10, CBLN3, MYLK2, ITGB5, TMEM171, PALM2AKAP2, PPP1R18, STEAP1, RAB27B, SRSF9P1, PYROXD2, SIM2, ADAM9, CREB3L2, KCNN4, SYCE2, LAMC1, RP13-128O4.3, THBS1, RP11-373E16.1, CLMP, CHST3,
ABC13-48559800H2.1, IL12A, CAVIN1, CTB-60B18.15, DCBLD2, CPOX, MYH9, PML, DLC1, CPA3, CD151, RP11-10K17.3, REXO2, WNT10B, LAMP1, FHIP2A, VASP, ITGA3, GNG12, ADGRL4, VEPH1, KCTD4, PXDN, NMI, PMS2P10,
PIP4K2A, EIF2AK4, ARF4, IKBKE, VIM, CSPG4P13, TUFT1, GBP3, DAMA-236L13.20, TMEM44, MSMP, RASA3, STAC, GPR176, AVEN, NRGN, FTH1P15, SELPLG, CREB3L1, SWAP70, RALB, ETHE1, STK38, PPP1R14B
